NPAS3 (neuronal PAS domain protein 3)
Homo sapiens, DoRothEA, low-confidence levels D and E

Confidence scale: A (highest, curated) to E (lowest, predicted from motifs or co-expression)

Confidence E, positive mode of regulation (302):
ABI2, ADAM22, ADAMTSL3, ADGRB3, AK5, ANK2, ANKS1B, ANTXR1, AP1S2, AP4S1, APBA1, APLP1, ARHGAP24, ARHGEF25, ARHGEF6, ARMCX1, ARMCX2, ASPA, ATP1B2, B3GALNT1, BCHE, BCL2, BEND5, BEX3, BEX4,
BOC, BTN3A1, C1QTNF7, CA11, CACNA2D1, CADM1, CCDC170, CDC14A, CDK14, CEP112, CFI, CHN2, CMYA5, CNIH3, CNTN1, COL21A1, COL28A1, CPEB1, CPQ, CRISPLD1, CTNNA3, CTSO, CYBRD1, CYS1, DAPK1,
DCDC1, DCLK2, DCT, DDR2, DENND2A, DIRAS3, DIXDC1, DLC1, DMGDH, DNAAF9, DNAJB4, DNAJC12, DNAJC18, DNALI1, DOK6, DPYSL3, DSCAML1, DTWD1, DTX3, DYNC2H1, DZIP1, ECM2, EDA, EFCAB6, ENOX1,
EPB41L1, EPB41L2, EPHA6, EPHA7, ETV1, EVC, FAM110B, FAM13A, FAM13C, FAM171B, FAM184A, FAM229B, FAT4, FBLN7, FBXL7, FBXO17, FEZ1, FGF1, FGF2, FIBIN, FKBP7, FOXP1, FOXP2, FREM1, FRRS1L,
FRZB, FXYD6, GAB1, GABBR1, GASK1B, GDF6, GFRA1, GLI3, GLT8D2, GNB4, GPM6A, GPM6B, GPRASP1, GPRASP2, GPX8, GRAMD2B, GRM3, HAAO, HAND2, HERC5, HFE, HHAT, HHIPL1, ID4, IL17RD,
IL20RA, IMMP2L, INTU, ISLR, JAM3, JAZF1, KCNA1, KCNIP1, KCNN3, KCTD12, KIAA1614, KIAA1755, KIF6, KLHL13, LAMA4, LCA5, LDLRAD4, LGI1, LHFPL6, LRCH2, LRRC4C, LRRTM1, LTBP3, MAEL, MAGED2,
MAGI2, MAN1C1, MAP6, MAPK10, MATN2, MBD5, MEIS2, MINDY4, MMP16, MNS1, MORN1, MPDZ, MPPED2, MXRA7, MYH10, NAALAD2, NAALADL2, NACAD, NBEA, NEGR1, NFIA, NKAIN2, NLGN3, NOVA1, NPHP1,
NPM2, NR1D2, NRBP2, NRK, NRXN1, NTN4, NTRK2, OGN, OLFML1, OLFML3, OMD, P3H2, PABPC4L, PABPC5, PAPLN, PARD3B, PARD6G, PBX3, PBXIP1, PCDH7, PCDHB10, PCDHB5, PDE1A, PDE1C, PDE5A,
PDE7B, PDZD4, PEG10, PGR, PIEZO2, PLCB1, PLCH1, PLEKHA5, PLSCR4, PLXDC2, POGZ, PON2, PPP1R12A, PPP2R2B, PRDM5, PRKG1, PRSS12, PRTFDC1, PSD3, PSIP1, PTN, PYGO1, RAB34, RAI14, RBM43,
RERG, RHOJ, ROBO3, RPRM, RTL5, RUNX1T1, S100B, SCN2A, SCN2B, SGCE, SH3BGRL, SLC22A17, SLC2A10, SLC7A14, SLC8A1, SLFN13, SLIT2, SMOC2, SOBP, SOX2, SOX5, SPATA6, SPATS2L, SPIN1, SSBP2,
SSPN, STK32A, SULF1, SULT1C4, SYT9, TBC1D5, TCEAL7, TCF7L1, TCTN1, TDRP, TENM3, TGIF2, TLR3, TMEM240, TMEM255A, TMEM71, TMEM8B, TMEM98, TNFSF12, TNRC6C, TOR1AIP1, TRANK1, TRIL, TRO, TRPC1,
TRPM3, TSHZ2, TSPOAP1, TTC28, TTC7B, TTLL3, TUB, TULP3, ULK2, UNC5C, USP11, VEPH1, VGF, VSTM4, WDR17, WFIKKN2, WLS, ZBTB10, ZBTB4, ZC3H12B, ZDHHC15, ZFPM2, ZMAT4, ZNF25, ZNF423,
ZNF521, ZNF667
